familial focal epilepsy with variable foci 2
Mus musculus, Alliance of Genome Resources disease annotations

A familial focal epilepsy with variable foci that has material basis in heterozygous mutation in the NPRL2 gene on chromosome 3p21.

Identifier: DOID:0081422
Synonyms: FFEVF2; NPRL2-RELATED CONDITION
Parent terms: is a familial focal epilepsy with variable foci
Evidence codes: IEA electronic annotation

Associated genes (1):
- Nprl2 (NPR2 like, GATOR1 complex subunit): implicated via orthology, IEA based on NPRL2 (Hsa), Nprl2 (Dme)
